Craniofacial Abnormalities
Homo sapiens, DisGeNET, curated associations

UMLS: C0376634
Class: Congenital Abnormality

Associated genes (156):
- TCOF1: score 0.35; CTD; 1 papers
- SATB2: score 0.33; CTD; 1 papers
- FGF8 (fibroblast growth factor 8): score 0.32; CTD; 1 papers
- FGFR2: score 0.32; CTD; 3 papers
- LMNA: score 0.32; CTD; 1 papers
- MSX2: score 0.32; CTD; 1 papers
- TBX1: score 0.32; CTD; 2 papers
- VSX1: score 0.32; CTD; 1 papers
- RUNX2: score 0.31; CTD; 1 papers
- DLX5: score 0.31; CTD; 3 papers
- EYA1 (EYA transcriptional coactivator and phosphatase 1): score 0.31; CTD; 1 papers
- GPC4 (glypican 4): score 0.31; CTD; 1 papers
- HSPG2: score 0.31; CTD; 1 papers
- NDST1: score 0.31; CTD; 1 papers
- LTBP3: score 0.31; CTD; 2 papers
- MSX1: score 0.31; CTD; 4 papers
- PDGFRA: score 0.31; CTD; 1 papers
- SIX1: score 0.31; CTD; 1 papers
- SOX9: score 0.31; CTD; 1 papers
- TRPS1: score 0.31; CTD; 2 papers
- TP63: score 0.31; CTD; 1 papers
- GTF2IRD1: score 0.31; CTD; 1 papers
- ACTB: score 0.30; CTD; 1 papers
- ACTG1: score 0.30; CTD; 1 papers
- ANXA1: score 0.30; CTD; 1 papers
- APAF1: score 0.30; CTD; 2 papers
- RHOA: score 0.30; CTD; 1 papers
- ATRX: score 0.30; CTD; 1 papers
- BMPR1A: score 0.30; CTD; 1 papers
- BMPR1B: score 0.30; CTD; 1 papers
- CECR: score 0.30; CTD; 1 papers
- COL2A1: score 0.30; CTD; 2 papers
- COL11A1: score 0.30; CTD; 1 papers
- COL11A2: score 0.30; CTD; 1 papers
- HAPLN1: score 0.30; CTD; 1 papers
- CSNK1A1: score 0.30; CTD; 1 papers
- CTNNB1: score 0.30; CTD; 1 papers
- DLX1: score 0.30; CTD; 1 papers
- DLX2: score 0.30; CTD; 1 papers
- DLX6 (distal-less homeobox 6): score 0.30; CTD; 1 papers
- DNMT3A: score 0.30; CTD; 1 papers
- DNMT3B: score 0.30; CTD; 1 papers
- RCAN1: score 0.30; CTD; 1 papers
- SLC26A2 (solute carrier family 26 member 2): score 0.30; CTD; 1 papers
- ECE1 (endothelin converting enzyme 1): score 0.30; CTD; 1 papers
- LPAR1: score 0.30; CTD; 1 papers
- EDN1: score 0.30; CTD; 4 papers
- EDNRA: score 0.30; CTD; 2 papers
- EGFR: score 0.30; CTD; 1 papers
- EP300: score 0.30; CTD; 1 papers
- ERCC6: score 0.30; CTD; 1 papers
- ERF: score 0.30; CTD; 1 papers
- ETS2 (ETS proto-oncogene 2, transcription factor): score 0.30; CTD; 1 papers
- FGD1: score 0.30; CTD; 1 papers
- FGF3: score 0.30; CTD; 1 papers
- FGFR1: score 0.30; CTD; 1 papers
- FOXI1: score 0.30; CTD; 1 papers
- FOXC2: score 0.30; CTD; 2 papers
- FMR1: score 0.30; CTD; 2 papers
- FOLR1: score 0.30; CTD; 1 papers
- GABRB3: score 0.30; CTD; 1 papers
- GATA2: score 0.30; CTD; 1 papers
- GNAQ: score 0.30; CTD; 1 papers
- GP1BB: score 0.30; CTD; 1 papers
- HMX1: score 0.30; CTD; 1 papers
- HOXA1: score 0.30; CTD; 1 papers
- HOXA3: score 0.30; CTD; 1 papers
- HOXB1: score 0.30; CTD; 1 papers
- IDH2: score 0.30; CTD; 1 papers
- IRF6: score 0.30; CTD; 1 papers
- JAG2: score 0.30; CTD; 1 papers
- LETM1 (leucine zipper and EF-hand containing transmembrane protein 1): score 0.30; CTD; 1 papers
- LRP2: score 0.30; CTD; 1 papers
- SMAD2: score 0.30; CTD; 2 papers
- SMAD3 (SMAD family member 3): score 0.30; CTD; 2 papers
- SMAD4: score 0.30; CTD; 1 papers
- MECP2: score 0.30; CTD; 1 papers
- MMP2: score 0.30; CTD; 2 papers
- MMP13: score 0.30; CTD; 1 papers
- MNT: score 0.30; CTD; 1 papers
- TRIM37: score 0.30; CTD; 1 papers
- NOTCH1: score 0.30; CTD; 1 papers
- PAX3: score 0.30; CTD; 1 papers
- PAX6: score 0.30; CTD; 3 papers
- PHEX: score 0.30; CTD; 1 papers
- PITX2: score 0.30; CTD; 2 papers
- MASP1: score 0.30; CTD; 1 papers
- PTCH1: score 0.30; CTD; 2 papers
- PTEN (phosphatase and tensin homolog): score 0.30; CTD; 6 papers
- RAD23B: score 0.30; CTD; 1 papers
- RYK: score 0.30; CTD; 1 papers
- SIM2: score 0.30; CTD; 1 papers
- SKI: score 0.30; CTD; 1 papers
- SRP68: score 0.30; CTD; 1 papers
- SURF1: score 0.30; CTD; 1 papers
- TBCE: score 0.30; CTD; 1 papers
- TBX15: score 0.30; CTD; 1 papers
- TCF4: score 0.30; CTD; 1 papers
- TFAP2A: score 0.30; CTD; 2 papers
- TFAP2B: score 0.30; CTD; 1 papers
- TGFB2: score 0.30; CTD; 1 papers
- TGFBR2: score 0.30; CTD; 2 papers
- THRB: score 0.30; CTD; 1 papers
- UBE3A: score 0.30; CTD; 1 papers
- UFD1: score 0.30; CTD; 1 papers
- ZIC3: score 0.30; CTD; 1 papers
- ALX1: score 0.30; CTD; 1 papers
- FZD4: score 0.30; CTD; 1 papers
- H4C3: score 0.30; CTD; 1 papers
- PRKRA: score 0.30; CTD; 1 papers
- MBTPS1 (membrane bound transcription factor peptidase, site 1): score 0.30; CTD; 1 papers
- FADD: score 0.30; CTD; 1 papers
- ITGB1BP1: score 0.30; CTD; 1 papers
- NRXN1: score 0.30; CTD; 1 papers
- KIAA0586: score 0.30; CTD; 1 papers
- GPC6: score 0.30; CTD; 1 papers
- ATP6AP2 (ATPase H+ transporting accessory protein 2): score 0.30; CTD; 1 papers
- DCAF7: score 0.30; CTD; 1 papers
- SPRY2: score 0.30; CTD; 1 papers
- IRX5: score 0.30; CTD; 1 papers
- ZMPSTE24: score 0.30; CTD; 1 papers
- DLL3: score 0.30; CTD; 1 papers
- RAI1: score 0.30; CTD; 1 papers
- MSL3: score 0.30; CTD; 1 papers
- KIF3A (kinesin family member 3A): score 0.30; CTD; 1 papers
- B4GALT7: score 0.30; CTD; 1 papers
- SLC35D1: score 0.30; CTD; 1 papers
- NIPBL: score 0.30; CTD; 1 papers
- SIN3A: score 0.30; CTD; 1 papers
- SETBP1: score 0.30; CTD; 1 papers
- B3GAT3: score 0.30; CTD; 1 papers
- SALL3: score 0.30; CTD; 1 papers
- SEC61A1 (SEC61 translocon subunit alpha 1): score 0.30; CTD; 1 papers
- RAX: score 0.30; CTD; 1 papers
- TMCO1: score 0.30; CTD; 1 papers
- BNC2: score 0.30; CTD; 1 papers
- ANKH: score 0.30; CTD; 1 papers
- SALL4 (spalt like transcription factor 4): score 0.30; CTD; 1 papers
- ALX4: score 0.30; CTD; 1 papers
- STRA6: score 0.30; CTD; 1 papers
- COLEC11: score 0.30; CTD; 1 papers
- UXS1: score 0.30; CTD; 1 papers
- PBX4: score 0.30; CTD; 1 papers
- ZIC5: score 0.30; CTD; 1 papers
- FOXP2: score 0.30; CTD; 1 papers
- CHST14: score 0.30; CTD; 1 papers
- RAB39B: score 0.30; CTD; 1 papers
- GSC: score 0.30; CTD; 1 papers
- UNC45B: score 0.30; CTD; 1 papers
- CNTN4: score 0.30; CTD; 1 papers
- RDH10: score 0.30; CTD; 1 papers
- RAB40AL: score 0.30; CTD; 1 papers
- KANSL1: score 0.30; CTD; 2 papers
- SH3PXD2B: score 0.30; CTD; 1 papers
- SACK1H: score 0.30; CTD; 1 papers
- HYDIN2 (HYDIN axonemal central pair apparatus protein 2 (pseudogene)): score 0.30; CTD; 1 papers
